posterior segment eye
Danio rerio, ZFIN single-gene phenotypes, by affected structure or process

Anatomical cluster comprising the caudal portion of the eye: the retina, posterior chamber, optic choroid, and vitreous.

Identifier: ZFA:0005567
Parent terms: is a anatomical entity; is a anatomical cluster; part of eye
Child terms with annotated genes: retina (732); optic choroid (124); vitreous (4)
Aspect: zebrafish anatomy
Further genes annotated only to more specific terms: 805

Genes whose perturbation gives this phenotype (3):
- lrp2a (low density lipoprotein receptor-related protein 2a): (increased depth) lrp2a<mw1/mw1> ZDB-PUB-110317-36; (increased depth) lrp2a<mw90/mw90> ZDB-PUB-190830-6
- atxn7 (ataxin 7): (proximal side irregularly shaped) AB + MO1-atxn7 ZDB-PUB-181118-11; (proximal side lacks parts or has fewer parts of type retinal pigmented epithelium) AB + MO1-atxn7 ZDB-PUB-181118-11; (proximal side irregularly shaped) AB + MO3-atxn7 ZDB-PUB-181118-11; 1 more
- mab21l1 (mab-21-like 1): (has extra parts of type hyaloid vessel) mab21l1<mw714/mw714> ZDB-PUB-210212-8
